Relations of Homo sapiens MMP21 in curated interaction databases, through Pathway Commons

MMP21 interacts with BRD2 (BioGRID) [PMID 31753913].